GO0004879 ligand activated sequence specific dna binding rna polymerase ii transcription factor activity
Homo sapiens, miEAA, miRWalk GO mature

microRNAs (75):
hsa-miR-24-3p, hsa-miR-331-3p, hsa-miR-765, hsa-miR-423-3p, hsa-miR-20b-5p, hsa-miR-935, hsa-miR-215-5p, hsa-miR-181a-5p, hsa-miR-335-5p, hsa-miR-125b-5p, hsa-miR-124-3p, hsa-miR-181b-5p, hsa-miR-149-5p, hsa-miR-615-3p, hsa-miR-130b-3p, hsa-miR-26b-5p, hsa-miR-652-3p, hsa-miR-27b-3p, hsa-miR-196a-5p, hsa-miR-9-5p, hsa-miR-10a-5p, hsa-miR-34c-5p, hsa-miR-337-3p, hsa-miR-137-3p, hsa-miR-106b-5p,
hsa-miR-421, hsa-miR-484, hsa-miR-625-5p, hsa-miR-744-5p, hsa-miR-132-3p, hsa-let-7b-5p, hsa-miR-98-5p, hsa-miR-519d-3p, hsa-miR-21-5p, hsa-miR-20a-5p, hsa-miR-488-5p, hsa-miR-138-5p, hsa-let-7d-5p, hsa-miR-629-5p, hsa-miR-449a, hsa-miR-34b-5p, hsa-let-7e-5p, hsa-miR-22-3p, hsa-miR-192-5p, hsa-miR-197-3p, hsa-miR-185-5p, hsa-miR-93-5p, hsa-miR-302a-3p, hsa-let-7a-5p, hsa-miR-877-5p,
hsa-miR-148b-3p, hsa-miR-30d-5p, hsa-miR-1-3p, hsa-miR-346, hsa-miR-30b-3p, hsa-miR-133a-3p, hsa-miR-16-5p, hsa-miR-26a-5p, hsa-miR-148a-3p, hsa-miR-372-3p, hsa-miR-302d-3p, hsa-miR-130a-3p, hsa-miR-155-5p, hsa-miR-7-5p, hsa-miR-30a-5p, hsa-miR-34a-5p, hsa-miR-766-3p, hsa-miR-19a-3p, hsa-miR-613, hsa-miR-92a-3p, hsa-miR-141-3p, hsa-miR-101-3p, hsa-miR-217-5p, hsa-miR-125a-5p, hsa-miR-10b-5p
